Organism: Homo sapiens
Source: GenCC gene-disease validity submissions

Genes (1):
- CLEC3B (C-type lectin domain family 3 member B): strong (autosomal dominant, Labcorp Genetics (formerly Invitae)) PMID:35331648

Disease: macular dystrophy, retinal, 4
Identifier: MONDO:0859568
